Organism: Homo sapiens
Source: MSigDB 2026.2.Hs, GO biological process

Members (18):
DPYD CMPK1 DHODH UCK2 NT5M DCK UMPS NT5C3A UPRT CDA UCKL1 UCK1 UPP2 CAD UPP1 DPYS UPB1 NT5C

Gene set: GOBP_PYRIMIDINE_RIBONUCLEOSIDE_MONOPHOSPHATE_METABOLIC_PROCESS
pyrimidine ribonucleoside monophosphate metabolic process
Exact source: GO:0009173
